Organism: Arabidopsis thaliana
Source: Plant Cistrome DAP-seq (O'Malley et al. 2016)
Assay: DAP-seq on native, methylated leaf genomic DNA
Peaks: 8171
Target rule: peak summit from 1,000 bp upstream to 200 bp downstream of the gene start

Genes with a peak near their start (2928):
4CL2, 4CL3, AACT1, AAE12, AAE16, AAP3, AAP6, AAP8, AAPT1, ABA4, ABCA8, ABCB1, ABCB13, ABCB14, ABCB2, ABCB20, ABCB26, ABCB9, ABCC11, ABCG10, ABCG12, ABCG16, ABCG18, ABCG2, ABCG20,
ABCG23, ABCG26, ABCG28, ABCG6, ABCI12, ABCI13, ABCI14, ABCI15, ABCI19, ACA.l, ACA6, ACBP6, ACLA-1, ACLA-2, ACLB-1, ACLB-2, ACO1, ACR10, ACR6, ACR8, ACS7, ACS9, ACX2, ACX3, ADH1,
ADL6, ADR1, ADSS, ADT1, ADT4, ADT6, AER, AFB5, AGD6, AGL103, AGL13, AGL14, AGL18, AGL24, AGL33, AGL48, AGL49, AGL52, AGL61, AGL75, AGO4, AGO9, AGP2, AGP30, AGT2,
AIB, AIL6, AIR1, AL2, ALA2, ALDH2B7, ALDH3F1, ALDH3H1, ALDH3I1, ALP, AMS, ANK1, AOC1, AOP3, APC11, APE2, APG1, APG5, APK, APL1, APPR6, APR1, APR3, APX1, APX5,
AR192, ARA-2, ARAC5, ARF1, ARF10, ARF11, ARI1, ARL, ARLA1B, arpc2b, ARR3, ARSK1, AS2, ASD1, ASF1B, ASG8, ASP4, ASP5, AT-HSFA5, AT1G01115, AT1G01210, AT1G01230, AT1G01250, AT1G01305, AT1G01310,
AT1G01350, AT1G01355, AT1G01440, AT1G01448, AT1G01450, AT1G01570, AT1G02380, AT1G02470, AT1G02540, AT1G02550, AT1G02610, AT1G02620, AT1G02952, AT1G03390, AT1G03495, AT1G03510, AT1G03515, AT1G03935, AT1G04140, AT1G04171, AT1G04230, AT1G04320, AT1G04800, AT1G04810, AT1G04840,
AT1G05270, AT1G05330, AT1G05450, AT1G06000, AT1G06010, AT1G06020, AT1G06100, AT1G06170, AT1G06265, AT1G06340, AT1G06550, AT1G06560, AT1G06923, AT1G07020, AT1G07450, AT1G07460, AT1G07760, AT1G07795, AT1G07885, AT1G08040, AT1G08050, AT1G08610, AT1G09170, AT1G09176, AT1G09220,
AT1G09245, AT1G09400, AT1G09410, AT1G10000, AT1G10100, AT1G10110, AT1G10150, AT1G10280, AT1G10410, AT1G10440, AT1G10588, AT1G10850, AT1G10900, AT1G11330, AT1G11360, AT1G11362, AT1G11390, AT1G11440, AT1G11785, AT1G11850, AT1G11990, AT1G12000, AT1G12080, AT1G12310, AT1G12320,
AT1G12411, AT1G12451, AT1G12460, AT1G12500, AT1G12570, AT1G13195, AT1G13635, AT1G14170, AT1G14190, AT1G14225, AT1G14230, AT1G14260, AT1G14430, AT1G14450, AT1G14455, AT1G14560, AT1G14630, AT1G14642, AT1G15002, AT1G15010, AT1G15250, AT1G15260, AT1G15290, AT1G15385, AT1G15530,
AT1G15540, AT1G15610, AT1G16000, AT1G16180, AT1G16210, AT1G16350, AT1G16560, AT1G16950, AT1G17430, AT1G17450, AT1G18170, AT1G18265, AT1G18735, AT1G19000, AT1G19110, AT1G19170, AT1G19190, AT1G19485, AT1G19715, AT1G19720, AT1G19930, AT1G19970, AT1G19980, AT1G20030, AT1G20040,
AT1G20210, AT1G20220, AT1G20270, AT1G20280, AT1G20370, AT1G20816, AT1G20823, AT1G21320, AT1G21323, AT1G21400, AT1G21420, AT1G21470, AT1G21530, AT1G21540, AT1G21590, AT1G21780, AT1G21990, AT1G22065, AT1G22110, AT1G22410, AT1G22440, AT1G22470, AT1G22510, AT1G22540, AT1G22810,
AT1G22830, AT1G22890, AT1G23074, AT1G23240, AT1G23330, AT1G23350, AT1G23440, AT1G23450, AT1G23610, AT1G23640, AT1G23650, AT1G23680, AT1G23710, AT1G23980, AT1G24010, AT1G24140, AT1G24210, AT1G24320, AT1G24330, AT1G24388, AT1G24405, AT1G24560, AT1G24575, AT1G25510, AT1G25520,
AT1G25570, AT1G26160, AT1G26200, AT1G26580, AT1G26640, AT1G26650, AT1G26761, AT1G26762, AT1G26815, AT1G26916, AT1G26920, AT1G26930, AT1G26940, AT1G27050, AT1G27210, AT1G27260, AT1G27580, AT1G27590, AT1G28680, AT1G28815, AT1G29060, AT1G29070, AT1G29240, AT1G29620, AT1G29670,
AT1G29700, AT1G29710, AT1G29785, AT1G29790, AT1G29850, AT1G29880, AT1G30080, AT1G30320, AT1G30700, AT1G30750, AT1G30780, AT1G31370, AT1G31400, AT1G31500, AT1G31510, AT1G31935, AT1G32020, AT1G32090, AT1G32530, AT1G32740, AT1G32928, AT1G33090, AT1G33265, AT1G33270, AT1G33420,
AT1G33470, AT1G33490, AT1G33500, AT1G33811, AT1G33890, AT1G33925, AT1G34160, AT1G35180, AT1G35181, AT1G35210, AT1G35220, AT1G35420, AT1G35516, AT1G35610, AT1G35830, AT1G36675, AT1G36925, AT1G36942, AT1G42480, AT1G44970, AT1G45010, AT1G45207, AT1G45231, AT1G45248, AT1G45688,
AT1G46840, AT1G47280, AT1G47330, AT1G47480, AT1G47680, AT1G47900, AT1G47940, AT1G47970, AT1G47980, AT1G48145, AT1G48150, AT1G48160, AT1G48180, AT1G48280, AT1G48400, AT1G48570, AT1G48610, AT1G48690, AT1G48698, AT1G48830, AT1G48840, AT1G48860, AT1G48953, AT1G48960, AT1G48990,
AT1G49450, AT1G49490, AT1G50140, AT1G50691, AT1G50730, AT1G51380, AT1G51530, AT1G52100, AT1G52490, AT1G52590, AT1G52620, AT1G52820, AT1G53200, AT1G53210, AT1G53265, AT1G53340, AT1G53345, AT1G53542, AT1G53543, AT1G53935, AT1G54215, AT1G54540, AT1G54610, AT1G54775, AT1G55210,
AT1G55260, AT1G55535, AT1G55980, AT1G56020, AT1G56060, AT1G56230, AT1G56233, AT1G56310, AT1G56320, AT1G56385, AT1G57610, AT1G57613, AT1G57670, AT1G57765, AT1G57906, AT1G58007, AT1G58060, AT1G58070, AT1G58242, AT1G58310, AT1G58420, AT1G59453, AT1G59790, AT1G60070, AT1G60360,
AT1G60370, AT1G60400, AT1G60420, AT1G60680, AT1G60783, AT1G61060, AT1G61150, AT1G61240, AT1G61390, AT1G61670, AT1G61690, AT1G61770, AT1G61795, AT1G62120, AT1G62190, AT1G62333, AT1G62450, AT1G62680, AT1G63010, AT1G63100, AT1G63140, AT1G63230, AT1G63550, AT1G63810, AT1G63870,
AT1G64255, AT1G64370, AT1G64600, AT1G64610, AT1G64628, AT1G64680, AT1G64760, AT1G64910, AT1G65180, AT1G65560, AT1G65570, AT1G65720, AT1G65870, AT1G66110, AT1G66245, AT1G66310, AT1G66360, AT1G66530, AT1G66553, AT1G66620, AT1G66810, AT1G66820, AT1G67328, AT1G67350, AT1G67530,
AT1G67635, AT1G67670, AT1G67700, AT1G68250, AT1G68630, AT1G68650, AT1G68660, AT1G68710, AT1G68850, AT1G68860, AT1G68960, AT1G69030, AT1G69060, AT1G69150, AT1G69170, AT1G69190, AT1G69250, AT1G69360, AT1G69470, AT1G69630, AT1G69730, AT1G70050, AT1G70130, AT1G70380, AT1G70390,
AT1G70680, AT1G70970, AT1G71015, AT1G71070, AT1G71360, AT1G71691, AT1G71970, AT1G71980, AT1G72010, AT1G72110, AT1G72120, AT1G72240, AT1G72510, AT1G72600, AT1G72820, AT1G72880, AT1G72950, AT1G73066, AT1G73160, AT1G73350, AT1G73470, AT1G73620, AT1G73810, AT1G73890, AT1G73980,
AT1G74120, AT1G74130, AT1G74250, AT1G74360, AT1G74370, AT1G74460, AT1G74790, AT1G74820, AT1G75060, AT1G75070, AT1G75163, AT1G75166, AT1G75180, AT1G75190, AT1G75360, AT1G75370, AT1G75400, AT1G75580, AT1G75760, AT1G75800, AT1G75970, AT1G76065, AT1G76070, AT1G76290, AT1G76440,
AT1G76450, AT1G76550, AT1G76878, AT1G77020, AT1G77040, AT1G77060, AT1G77260, AT1G77270, AT1G77340, AT1G77370, AT1G77500, AT1G77600, AT1G77620, AT1G77670, AT1G77855, AT1G78060, AT1G78110, AT1G78210, AT1G78420, AT1G78480, AT1G78530, AT1G78790, AT1G78990, AT1G79640, AT1G79710,
AT1G80000, AT1G80280, AT1G80290, AT1G80520, AT1G80630, AT1G80640, AT1G80865, AT1G80910, AT2G01010, AT2G01023, AT2G01330, AT2G01600, AT2G01630, AT2G01640, AT2G01780, AT2G01920, AT2G02061, AT2G02600, AT2G02610, AT2G03240, AT2G03370, AT2G03380, AT2G03560, AT2G03660, AT2G03821,
AT2G04115, AT2G04220, AT2G04400, AT2G04480, AT2G04495, AT2G05420, AT2G05753, AT2G05812, AT2G05910, AT2G05920, AT2G06090, AT2G07120, AT2G10260, AT2G13350, AT2G14692, AT2G14760, AT2G14846, AT2G14860, AT2G14870, AT2G15260, AT2G15580, AT2G15695, AT2G16005, AT2G16190, AT2G16225,
AT2G16535, AT2G16760, AT2G17210, AT2G17600, AT2G17710, AT2G17723, AT2G17760, AT2G17787, AT2G18210, AT2G18465, AT2G18480, AT2G18720, AT2G18721, AT2G18860, AT2G18890, AT2G19000, AT2G19150, AT2G19385, AT2G19750, AT2G20050, AT2G20400, AT2G20835, AT2G20921, AT2G21100, AT2G21120,
AT2G21200, AT2G21220, AT2G21300, AT2G21430, AT2G21520, AT2G21990, AT2G22200, AT2G22340, AT2G22345, AT2G22370, AT2G22510, AT2G22530, AT2G22805, AT2G22880, AT2G22960, AT2G23020, AT2G23270, AT2G23400, AT2G23450, AT2G23690, AT2G23910, AT2G24030, AT2G24140, AT2G24310, AT2G24470,
AT2G24480, AT2G24545, AT2G24580, AT2G24700, AT2G24735, AT2G25010, AT2G25185, AT2G25355, AT2G25450, AT2G25520, AT2G26090, AT2G26100, AT2G26750, AT2G26800, AT2G27500, AT2G27730, AT2G27740, AT2G28140, AT2G28240, AT2G28330, AT2G28410, AT2G28426, AT2G28710, AT2G28770, AT2G28940,
AT2G28960, AT2G28970, AT2G29020, AT2G29040, AT2G29210, AT2G29290, AT2G29340, AT2G29600, AT2G29710, AT2G29970, AT2G30032, AT2G30350, AT2G30720, AT2G30730, AT2G30850, AT2G30985, AT2G31005, AT2G31010, AT2G31141, AT2G31215, AT2G31590, AT2G31620, AT2G31670, AT2G31730, AT2G31990,
AT2G32190, AT2G32430, AT2G32487, AT2G33051, AT2G33255, AT2G33360, AT2G33650, AT2G33710, AT2G34170, AT2G34185, AT2G34186, AT2G34190, AT2G34200, AT2G34210, AT2G34357, AT2G34590, AT2G35080, AT2G35090, AT2G35390, AT2G35410, AT2G35900, AT2G36290, AT2G36295, AT2G36300, AT2G36355,
AT2G36410, AT2G36485, AT2G36500, AT2G36600, AT2G36650, AT2G36690, AT2G36770, AT2G37030, AT2G37035, AT2G37070, AT2G37200, AT2G37478, AT2G37480, AT2G37500, AT2G37580, AT2G37660, AT2G37670, AT2G37680, AT2G37690, AT2G37820, AT2G37900, AT2G37960, AT2G38152, AT2G38180, AT2G38304,
AT2G38370, AT2G38500, AT2G38600, AT2G38630, AT2G38823, AT2G38995, AT2G39110, AT2G39410, AT2G39690, AT2G39725, AT2G40070, AT2G40116, AT2G40230, AT2G40435, AT2G40450, AT2G40520, AT2G40820, AT2G40935, AT2G40990, AT2G41040, AT2G41170, AT2G41810, AT2G42030, AT2G42060, AT2G42130,
AT2G42150, AT2G42310, AT2G42360, AT2G42365, AT2G42390, AT2G42760, AT2G42860, AT2G42990, AT2G43110, AT2G43137, AT2G43138, AT2G43160, AT2G43261, AT2G43310, AT2G43320, AT2G43370, AT2G43390, AT2G43440, AT2G43620, AT2G43630, AT2G43700, AT2G43740, AT2G43760, AT2G44130, AT2G44430,
AT2G44660, AT2G44820, AT2G45120, AT2G45300, AT2G45340, AT2G45412, AT2G45850, AT2G46290, AT2G46494, AT2G46550, AT2G46600, AT2G46735, AT2G47350, AT2G47370, AT2G47380, AT2G47440, AT2G47500, AT2G47530, AT2G47570, AT2G47970, AT2G48130, AT2G48160, AT3G01190, AT3G01310, AT3G01322,
AT3G01325, AT3G01326, AT3G01430, AT3G01450, AT3G01580, AT3G01810, AT3G01880, AT3G01961, AT3G01980, AT3G02125, AT3G02242, AT3G02250, AT3G02360, AT3G02390, AT3G02468, AT3G02650, AT3G02880, AT3G03320, AT3G03430, AT3G03610, AT3G03700, AT3G03845, AT3G03920, AT3G03940, AT3G04220,
AT3G04360, AT3G04440, AT3G04560, AT3G04650, AT3G05165, AT3G05425, AT3G05600, AT3G05602, AT3G05640, AT3G05685, AT3G05936, AT3G06105, AT3G06142, AT3G06150, AT3G06545, AT3G06665, AT3G06760, AT3G06970, AT3G07010, AT3G07070, AT3G07320, AT3G07340, AT3G07460, AT3G07470, AT3G07480,
AT3G07750, AT3G07760, AT3G07900, AT3G08020, AT3G08630, AT3G08890, AT3G08960, AT3G09032, AT3G09035, AT3G09060, AT3G09405, AT3G09430, AT3G09570, AT3G09980, AT3G09990, AT3G10015, AT3G10120, AT3G10260, AT3G10350, AT3G10840, AT3G10845, AT3G11000, AT3G11100, AT3G11165, AT3G11210,
AT3G11285, AT3G11325, AT3G11560, AT3G11780, AT3G11800, AT3G11810, AT3G12170, AT3G12340, AT3G12540, AT3G12590, AT3G12870, AT3G12880, AT3G12900, AT3G13226, AT3G13228, AT3G13240, AT3G13480, AT3G13510, AT3G13590, AT3G13660, AT3G13760, AT3G14100, AT3G14260, AT3G14320, AT3G14330,
AT3G14340, AT3G14380, AT3G14560, AT3G14960, AT3G15010, AT3G15630, AT3G15720, AT3G15770, AT3G15830, AT3G15920, AT3G15940, AT3G16210, AT3G16310, AT3G16940, AT3G16960, AT3G17070, AT3G17120, AT3G17130, AT3G17570, AT3G18410, AT3G18460, AT3G18620, AT3G18815, AT3G18900, AT3G19100,
AT3G19360, AT3G19370, AT3G19390, AT3G19540, AT3G19850, AT3G20150, AT3G20390, AT3G20395, AT3G20557, AT3G20760, AT3G20898, AT3G20920, AT3G20930, AT3G21300, AT3G21310, AT3G21330, AT3G21351, AT3G21410, AT3G21480, AT3G21945, AT3G22160, AT3G22180, AT3G22540, AT3G22600, AT3G22620,
AT3G22845, AT3G23090, AT3G23245, AT3G23300, AT3G23460, AT3G23570, AT3G24030, AT3G24230, AT3G24600, AT3G24840, AT3G24850, AT3G25030, AT3G25160, AT3G25480, AT3G25600, AT3G25670, AT3G25855, AT3G26040, AT3G26100, AT3G26130, AT3G26235, AT3G26430, AT3G26750, AT3G26760, AT3G26860,
AT3G26950, AT3G26960, AT3G27200, AT3G27570, AT3G28216, AT3G28220, AT3G28460, AT3G28600, AT3G28620, AT3G29050, AT3G29152, AT3G29630, AT3G29680, AT3G30370, AT3G31430, AT3G33528, AT3G33530, AT3G41761, AT3G42850, AT3G43420, AT3G43590, AT3G43670, AT3G43890, AT3G44230, AT3G44450,
AT3G44610, AT3G44765, AT3G44820, AT3G44850, AT3G45080, AT3G45470, AT3G45540, AT3G45680, AT3G45800, AT3G45840, AT3G45850, AT3G45935, AT3G46240, AT3G46410, AT3G46680, AT3G46690, AT3G46901, AT3G47050, AT3G47342, AT3G47540, AT3G47610, AT3G48070, AT3G48180, AT3G48570, AT3G48760,
AT3G48840, AT3G48880, AT3G48940, AT3G49055, AT3G49060, AT3G49142, AT3G49150, AT3G49320, AT3G49330, AT3G49440, AT3G49645, AT3G49820, AT3G49840, AT3G50010, AT3G50030, AT3G50120, AT3G50123, AT3G50190, AT3G50200, AT3G50337, AT3G50350, AT3G50400, AT3G50780, AT3G50800, AT3G50810,
AT3G50840, AT3G50900, AT3G51100, AT3G51230, AT3G51270, AT3G51510, AT3G51660, AT3G51670, AT3G51700, AT3G51710, AT3G51930, AT3G52060, AT3G52070, AT3G52110, AT3G52285, AT3G52470, AT3G52490, AT3G52550, AT3G52790, AT3G52980, AT3G53100, AT3G53220, AT3G53294, AT3G53600, AT3G53770,
AT3G53890, AT3G53960, AT3G54085, AT3G54250, AT3G54360, AT3G54363, AT3G54366, AT3G54570, AT3G54680, AT3G54780, AT3G54880, AT3G55060, AT3G55070, AT3G55170, AT3G55180, AT3G55420, AT3G55573, AT3G55580, AT3G55640, AT3G55670, AT3G55860, AT3G55870, AT3G56230, AT3G56250, AT3G56260,
AT3G56270, AT3G57070, AT3G57072, AT3G57620, AT3G57880, AT3G58193, AT3G58196, AT3G58260, AT3G58330, AT3G58440, AT3G58450, AT3G58580, AT3G58770, AT3G59000, AT3G59080, AT3G59110, AT3G59340, AT3G59350, AT3G59750, AT3G60150, AT3G60270, AT3G60340, AT3G60370, AT3G60450, AT3G60560,
AT3G60590, AT3G60700, AT3G60710, AT3G60770, AT3G60780, AT3G61260, AT3G61270, AT3G61389, AT3G61490, AT3G61560, AT3G61678, AT3G61680, AT3G61700, AT3G61800, AT3G61810, AT3G62040, AT3G62050, AT3G62270, AT3G62370, AT3G62710, AT3G62820, AT3G62988, AT3G63320, AT3G63445, AT3G66652,
AT4G00530, AT4G00695, AT4G01023, AT4G01140, AT4G01150, AT4G01335, AT4G01355, AT4G01730, AT4G02170, AT4G02340, AT4G02410, AT4G02420, AT4G02830, AT4G03140, AT4G03230, AT4G03380, AT4G03405, AT4G03480, AT4G03630, AT4G03827, AT4G04480, AT4G05040, AT4G05250, AT4G08210, AT4G08360,
AT4G08555, AT4G08730, AT4G08740, AT4G09040, AT4G09170, AT4G09420, AT4G09810, AT4G10080, AT4G10430, AT4G10510, AT4G10603, AT4G10860, AT4G10940, AT4G11020, AT4G11175, AT4G11450, AT4G11680, AT4G11690, AT4G11745, AT4G11810, AT4G11970, AT4G12115, AT4G12130, AT4G12210, AT4G12240,
AT4G12500, AT4G12545, AT4G12710, AT4G12870, AT4G13100, AT4G13110, AT4G13330, AT4G13400, AT4G13450, AT4G13760, AT4G13860, AT4G13918, AT4G14190, AT4G14200, AT4G14272, AT4G14301, AT4G14342, AT4G14345, AT4G14368, AT4G14746, AT4G14990, AT4G15520, AT4G15680, AT4G15700, AT4G15820,
AT4G15960, AT4G15970, AT4G15980, AT4G16070, AT4G16447, AT4G16530, AT4G16550, AT4G16630, AT4G16765, AT4G16960, AT4G17100, AT4G17280, AT4G17680, AT4G18580, AT4G18593, AT4G18630, AT4G18690, AT4G19645, AT4G19920, AT4G19970, AT4G19980, AT4G20150, AT4G20230, AT4G20350, AT4G20390,
AT4G20420, AT4G20430, AT4G20840, AT4G21630, AT4G21640, AT4G21902, AT4G21903, AT4G21926, AT4G22030, AT4G22050, AT4G22110, AT4G22120, AT4G22560, AT4G22753, AT4G22820, AT4G23030, AT4G23120, AT4G23205, AT4G23390, AT4G23740, AT4G23760, AT4G24070, AT4G24130, AT4G24780, AT4G24810,
AT4G24973, AT4G24975, AT4G25030, AT4G25315, AT4G25320, AT4G25670, AT4G25672, AT4G25680, AT4G26170, AT4G26365, AT4G26370, AT4G26375, AT4G26380, AT4G26400, AT4G26483, AT4G26580, AT4G26582, AT4G26650, AT4G26790, AT4G26910, AT4G26940, AT4G27020, AT4G27130, AT4G27560, AT4G27570,
AT4G27700, AT4G27870, AT4G27875, AT4G28030, AT4G28150, AT4G28180, AT4G28181, AT4G28450, AT4G28460, AT4G28770, AT4G28775, AT4G28940, AT4G29030, AT4G29100, AT4G29240, AT4G29550, AT4G29610, AT4G29620, AT4G29735, AT4G29950, AT4G29960, AT4G29970, AT4G29980, AT4G30150, AT4G30390,
AT4G30470, AT4G30670, AT4G31130, AT4G31320, AT4G31740, AT4G31760, AT4G32120, AT4G32140, AT4G32272, AT4G32470, AT4G32605, AT4G32610, AT4G32620, AT4G32970, AT4G33080, AT4G33160, AT4G33565, AT4G33620, AT4G33740, AT4G33865, AT4G33910, AT4G33960, AT4G34035, AT4G34140, AT4G34215,
AT4G34600, AT4G34800, AT4G34960, AT4G35030, AT4G35880, AT4G35980, AT4G36010, AT4G36440, AT4G36610, AT4G36640, AT4G36770, AT4G36860, AT4G36945, AT4G36988, AT4G37290, AT4G37445, AT4G37480, AT4G38030, AT4G38040, AT4G38080, AT4G38670, AT4G38690, AT4G38730, AT4G39320, AT4G39470,
AT4G39530, AT4G39720, AT4G39753, AT4G39756, AT4G39790, AT4G39840, AT4G39952, AT4G39970, AT4G40011, AT5G01020, AT5G01120, AT5G01225, AT5G01570, AT5G01650, AT5G01910, AT5G01940, AT5G02025, AT5G02160, AT5G02540, AT5G02570, AT5G02580, AT5G02615, AT5G02670, AT5G02730, AT5G03120,
AT5G03250, AT5G03310, AT5G03500, AT5G03620, AT5G03640, AT5G03970, AT5G04347, AT5G04760, AT5G04830, AT5G04840, AT5G04970, AT5G05060, AT5G05100, AT5G05320, AT5G05640, AT5G05720, AT5G05945, AT5G05985, AT5G06010, AT5G06270, AT5G06570, AT5G07400, AT5G07430, AT5G07475, AT5G07490,
AT5G07570, AT5G07571, AT5G07710, AT5G07820, AT5G08060, AT5G08075, AT5G08180, AT5G08250, AT5G08600, AT5G09280, AT5G09290, AT5G09480, AT5G09500, AT5G09655, AT5G09755, AT5G09880, AT5G09910, AT5G10020, AT5G10160, AT5G10350, AT5G10400, AT5G10410, AT5G10420, AT5G10525, AT5G10750,
AT5G10980, AT5G11000, AT5G11020, AT5G11027, AT5G11130, AT5G11225, AT5G11600, AT5G11650, AT5G11880, AT5G11980, AT5G12410, AT5G12460, AT5G13181, AT5G13520, AT5G13890, AT5G13900, AT5G13970, AT5G14130, AT5G14140, AT5G14150, AT5G14160, AT5G14230, AT5G14360, AT5G14470, AT5G14520,
AT5G14720, AT5G14940, AT5G14980, AT5G15180, AT5G15260, AT5G15390, AT5G15520, AT5G15700, AT5G15710, AT5G15790, AT5G15870, AT5G15880, AT5G16030, AT5G16110, AT5G16160, AT5G16250, AT5G16330, AT5G16720, AT5G16740, AT5G16920, AT5G17000, AT5G17070, AT5G17073, AT5G17090, AT5G17160,
AT5G17410, AT5G17900, AT5G18140, AT5G18150, AT5G18160, AT5G18255, AT5G18730, AT5G19060, AT5G19230, AT5G19370, AT5G19390, AT5G19485, AT5G19580, AT5G19590, AT5G19760, AT5G20120, AT5G20310, AT5G20430, AT5G20500, AT5G20580, AT5G20820, AT5G20860, AT5G20890, AT5G22070, AT5G22170,
AT5G22270, AT5G22390, AT5G22400, AT5G22550, AT5G22970, AT5G23170, AT5G23240, AT5G23390, AT5G23520, AT5G23535, AT5G23750, AT5G23820, AT5G23920, AT5G24180, AT5G24190, AT5G24320, AT5G24340, AT5G24350, AT5G24430, AT5G24570, AT5G24610, AT5G24760, AT5G25170, AT5G25300, AT5G25360,
AT5G25430, AT5G25585, AT5G25820, AT5G26100, AT5G26220, AT5G26262, AT5G26360, AT5G26600, AT5G26610, AT5G26620, AT5G26690, AT5G26700, AT5G26720, AT5G26731, AT5G26749, AT5G26960, AT5G27238, AT5G27330, AT5G27340, AT5G27889, AT5G27890, AT5G27930, AT5G28150, AT5G28500, AT5G32450,
AT5G33370, AT5G34780, AT5G34828, AT5G35110, AT5G35380, AT5G35470, AT5G35480, AT5G35960, AT5G36920, AT5G36930, AT5G37040, AT5G37230, AT5G37485, AT5G37490, AT5G37550, AT5G37620, AT5G37690, AT5G38010, AT5G38210, AT5G38314, AT5G38378, AT5G38510, AT5G38520, AT5G38610, AT5G38650,
AT5G39020, AT5G39230, AT5G39410, AT5G39493, AT5G39770, AT5G39850, AT5G39910, AT5G39960, AT5G40140, AT5G40270, AT5G40340, AT5G40382, AT5G40470, AT5G40510, AT5G40700, AT5G40710, AT5G41109, AT5G41460, AT5G41690, AT5G41750, AT5G42053, AT5G42232, AT5G42825, AT5G42840, AT5G43175,
AT5G43403, AT5G43530, AT5G43570, AT5G43745, AT5G43930, AT5G44170, AT5G44350, AT5G44360, AT5G44400, AT5G44540, AT5G44730, AT5G45120, AT5G45210, AT5G45360, AT5G45470, AT5G45475, AT5G45760, AT5G46080, AT5G46100, AT5G46160, AT5G46170, AT5G46190, AT5G46550, AT5G46560, AT5G46900,
AT5G47000, AT5G47250, AT5G47260, AT5G47400, AT5G47440, AT5G47530, AT5G47700, AT5G47710, AT5G47800, AT5G47980, AT5G48020, AT5G48050, AT5G48335, AT5G48340, AT5G48500, AT5G48560, AT5G48835, AT5G49060, AT5G49260, AT5G49350, AT5G49665, AT5G49860, AT5G50010, AT5G50011, AT5G50012,
AT5G50335, AT5G51390, AT5G51530, AT5G51730, AT5G51770, AT5G51830, AT5G51950, AT5G51980, AT5G52030, AT5G52130, AT5G52330, AT5G52355, AT5G52495, AT5G52500, AT5G52550, AT5G52552, AT5G53080, AT5G53100, AT5G53150, AT5G53320, AT5G53330, AT5G53451, AT5G53710, AT5G53720, AT5G53730,
AT5G53990, AT5G54000, AT5G54067, AT5G54300, AT5G54360, AT5G54365, AT5G54400, AT5G54560, AT5G54580, AT5G54585, AT5G54780, AT5G55180, AT5G55320, AT5G55340, AT5G55620, AT5G55750, AT5G55860, AT5G55900, AT5G55950, AT5G55980, AT5G56040, AT5G56100, AT5G56369, AT5G56400, AT5G56410,
AT5G56420, AT5G56440, AT5G56480, AT5G56610, AT5G56745, AT5G56770, AT5G57290, AT5G57410, AT5G57790, AT5G57820, AT5G58000, AT5G58375, AT5G58530, AT5G58540, AT5G58640, AT5G58784, AT5G58787, AT5G58790, AT5G58920, AT5G59050, AT5G59055, AT5G59330, AT5G59680, AT5G60150, AT5G60380,
AT5G60580, AT5G60710, AT5G60750, AT5G61190, AT5G61300, AT5G61660, AT5G61680, AT5G61865, AT5G62030, AT5G62140, AT5G62210, AT5G62340, AT5G62350, AT5G62510, AT5G62576, AT5G62580, AT5G62865, AT5G62890, AT5G62910, AT5G63040, AT5G63350, AT5G63700, AT5G63710, AT5G64010, AT5G64030,
AT5G64110, AT5G64401, AT5G64572, AT5G65120, AT5G65130, AT5G65533, AT5G65535, AT5G65540, AT5G65550, AT5G65687, AT5G66240, AT5G66250, AT5G66550, AT5G66580, AT5G66815, AT5G66890, AT5G66950, AT5G67140, AT5G67540, ATA1, ATCAD4, ATCSLB05, ATERDJ3A, ATG12A, ATG2,
ATG8B, ATG8G, AtIPCS1, ATKDSA2, ATL5, ATL63, ATL8, ATMAP65-6, ATMYC1, ATPMEPCRD, ATPXG2, ATR2, ATRZ-1A, AtRZ-1b, ATSK12, ATSPO11-1, ATX1, ATXR6, AUG5, AVP1, AZG1, B120, BAG3, BAM2, BARD1,
BASS2, BBX29, BBX30, BCAT-1, BCCP2, BCDH BETA1, BCE2, BEH1, BEH3, BGAL17, BGAL7, BGLU17, BGLU18, BGLU24, BGLU41, BGLU45, BHLH101, bHLH38, BIL4, BIM1, BIO1, BLT, BON1, BPC1, BPC6,
BTF3, BZIP27, bZIP6, BZS1, C4H, CAB2, CAD1, CAD5, CAD9, CAM5, CAM6, CASP3, CASP5, CAT2, CB5-B, CBL, CBL1, CBL3, CBL8, CBP60G, CCB1, CCD1, CCH, CCoAOMT1, CCR1,
CDC20.2, CDC27a, cdc2cAt, CDKD1;1, CDPK1, CEL5, CER1, CER10, CER4, CH1, CHIA, CHIL, CHR34, CHR42, CHX3, CINV1, CINV2, CIPK18, CIPK2, CIPK8, CJD1, CKS1, CLE26, CLE6, CLE9,
CLPB4, CLPC1, CLPP4, CLS, CLT1, CNGC10, CNGC7, CNGC8, CNX2, COBL1, COBL8, COL2, COR15B, CORI3, CP12-3, CPK18, CPK27, CPK33, CPL3, CPN60A, Cpn60beta3, cPT5, CRF4, CRK10, CRK12,
CRK36, CRL2, CRLK1, CRLK2, CSA1, CSLE1, CUE1, CUL2, CUL4, CXE12, CXE18, CYCA1;1, CYCD4;1, CYCD7;1, CYCP2;1, CYCP4;3, CYP704B1, CYP705A12, CYP709B3, CYP714A2, CYP715A1, CYP71A23, CYP71A28, CYP71B14, CYP71B31,
CYP71B32, CYP71B37, CYP71B8, CYP721A1, CYP76C6, CYP77A4, CYP79A3P, CYP79B2, CYP79B3, CYP81D11, CYP81D5, CYP82F1, CYP83A1, CYP86A1, CYP86A2, CYP86A4, CYP86A7, CYP86A8, CYP86B1, CYP86C2, CYP94C1, CYP96A11, CYP96A4, CYP96A9, CYP98A3,
CYS2, CYSB, CYSC1, CYT1, DCP5, DCP5-L, DDL, DEG14, DEG15, DEG2, DET1, DFR, DGK7, DHAR1, DHNAT1, DHS1, DIR1, DIR6, DJ1F, DMR6, DMS11, DOF2.4, DOT1, DPE1, DR4,
DRL1, DRP4A, DSEL, DUF 10, DYL1, EB1a, EC1.4, ECA1, ECP63, ECT1, ECT9, EDA4, EEL, EIF4E, EIF4G, ELF4-L4, EM1, EMB1135, emb1138, EMB1144, EMB1789, EMB2024, EMB2107, emb2191, EMB2719,
EMB2743, EMB2745, EMB2761, EMS1, ENDO2, ENDO5, ENT4, EOL2, ERCC1, ERD2B, ERD9, ERF1-2, ERF12, ERF13, ERF71, ERS2, ESP, ETFQO, EXO70A2, EXO70B1, EXO70D3, EXO70H2, EXO70H3, EXO70H6, EXO70H8,
EXP3, EXPA10, EXPA23, EXPA25, EXPB3, F3H, FAD2, FAD3, FAD7, FADA, FAR4, FaTA, FATB, FBH4, FCA, FdC1, FHL, FHY3, FKBP13, FKBP53, FKD1, FLA1, FLA11, FLN2, FLS3,
FMO GS-OX1, FOLK, FOP1, FRA1, FRK1, FRO1, FRS8, FT, FTSZ2-2, FUR1, FUT6, FUT8, G18F, G4, G6PD5, GA2OX2, GA2OX6, GAE2, GALS2, GASA1, GATA17, GATA26, GATL10, GAUT1, GAUT11,
GAUT14, GBF1, GCP4, GDH1, GDU2, GDU3, GDU7, GEA6, GGP3, GH9A3, GH9B17, GH9B5, GIS2, GL2, GLB1, GlcNAc1pUT1, GLIP2, GLL22, GLP10, GLX1, GLX2-1, GLY3, GNA1, GolS10, GPAT4,
GPAT7, GPAT8, GPDHC1, GRF12, GRF3, GRP20, GRX480, GSH2, GSL09, GSNAP, GSTF5, GSTF9, GSTU20, GSTU25, GSTU4, GTE3, GTG2, GulLO3, GulLO4, GUN1, HA4, HA6, HAG2, HAI2, HAK5,
HB-2, HB-3, HB17, HB27, HB52, HBP5, HCD1, HCF152, HCS1, HCT, HD2C, HDA15, HDA9, HEMD, HHP1, HHP2, HIR2, HISN6B, HMGB5, HMT-1, HO3, HOS10, HSF4, HSI2, HSK,
HSL2, HSP93-III, HTB2, HTB4, HTH, HYD1, IAA15, IAA29, IAGLU, IBH1, IBR3, ICME-LIKE1, IDL1, IGMT5, ILP1, ILR2, IMPA-5, IMS1, INT1, IOS1, IPK1, IPMI1, IPT1, IPT7, IPT9,
iqd17, IQD3, iqd32, iqd9, IREG3, IRX1, IRX15-L, IRX3, IRX6, ISA3, J8, JAZ10, JAZ5, KAB1, KAI2, KAO2, KAT5, KCS1, KCS10, KCS16, KCS20, KCS6, KEA1, KEG, KIS,
KNAT3, KNAT5, KNAT7, KOM, KPHMT1, KPL, KUP6, KUP9, LAC12, LAC13, LAC16, LACS2, LACS9, LAP2, LAP3, LAP5, LAP6, LAX2, LBD13, LBD20, LBD38, LCR12, LCR14, LCR29, LCR32,
LCR54, LCR58, LCR63, LCR75, LCR81, LCV1, LECRKA4.3, LHT7, LINC2, LIP1, LLG1, LOG2, LOG7, LOS4, LOV1, LOX2, LOX6, LP1, LPPbeta, LPR1, LpxK, LRB1, LRP1, LSU3, LTA2,
LTP6, LUL2, LUL4, LUP5, LUT1, LYM3, LysoPL2, MAC3B, MAMI, MAP18, MAP1B, MAP65-1, MAP70-4, MAPKKK14, MAPKKK18, MAPR3, MBD11, MBD9, MEE3, MEE55, MEE60, MEF9, MEKK1, MEMB11, MFP2,
MGT1, MGT9, MIND, MIOX1, MIPS3, MIR159a, MIR164c, MIR166a, MIR167c, MIR167d, MIR169m, MIR169n, MIR171c, MIR390a, MIR396a, MIR402, MIR413, MIR774a, MIR835, MIR844, MIR866, MIR869, MIZ1, MKK10, MKP2,
MLO11, MLP165, MLP168, MMH-1, MORF3, MOS6, MOT1, MPK19, MPK7, MS2, MSD1, MT1C, MTHFR1, MTHFR2, MTO1, MTPB1, MUB5, MUR1, MYB105, MYB117, MYB121, MYB23, MYB28, MYB3, MYB32,
MYB33, MYB4, MYB42, MYB43, MYB6, MYB64, MYB67, MYB70, MYB80, MYB84, MYB89, MYC2, NAC014, NAC015, NAC049, NAC058, NAC090, NAC096, NAC2, NAP1;1, NAR1, NAS4, NCRK, NDB2, NEK5,
NET1A, NF-YA6, NF-YC1, NF-YC8, NF-YC9, NFD4, NFXL1, NGA3, NHO1, NIP2, NIP4;2, NIP7;1, NIT1, NIT4, NPGR2, NPL41, NPSN13, NRPD2A, NRT1.1, NRT2.3, NRT2.6, NS1, NSH3, NSP1, NSP4,
NTF2B, NUDT11, NUDT16, NUDT17, NUDT24, NUDT6, NUDT7, OASA1, OASB, OASC, OCT1, OCT6, OFP17, OFP18, OFP2, OFP4, OHP2, OPR2, ORP1B, ORP1D, ORS1, OTP82, OZF2, P40, PAB4,
PAG1, PAH1, PAL1, PAL2, PAO4, PAP1, PAP29, PAS1, PAS2, PBG1, PBL1, PBRP, PBS3, PD1, PDF1A, PDF2, PDLP4, PDLP7, PELPK1, PELPK2, PEN2, PER64, PERK6, PES1, PEX1,
PEX3-1, PFD5, PGDH, PGM, PGN, PGPS2, PHB5, PHOS32, Phox4, PHS1, PIP1;5, PIP1B, PIPK10, PKDM7D, PKp3, PLA-I{beta]2, PLA2-ALPHA, PLP4, PLP8, PME2, PMEPCRF, PMI1, PMP22, PMT6, PnsB2,
PnsB5, POLA2, PP2-B14, PP2-B5, PP2A-2, PPa2, PPCK1, PPD1, PPOX, PPX2, PQL3, PRA1.G2, PRAF1, PRB1, PRF5, PRK1, PRMT3, PROPEP3, PROPEP6, PRORP3, ProT3, PRP2, PRP39-2, PRPL11, PRS3,
PRT6, PRX52, PSAT, PSBP-1, PSD3, PSF2, PSK4, PTAC14, PTAC18, PTR5, PTR6, PUB12, PUB8, PUM19, PUM6, PUP18, PUP3, PUP8, PYD4, PYL3, PYL6, PYL7, QKY, QQT1, QRT3,
QWRF4, RAB7B, RABA3, RABA4D, RAD52-2, RALF1, RALFL27, RALFL5, RAN4, RANGAP1, RAP2.6, RAPTOR1, RAV2, RbcX2, RBL4, RBOHA, RCAR1, RCI2B, RDUF1, RDUF2, RECQSIM, REP, REV3, RGLG1, RGTA1,
RGTA2, RHC1A, RHC2A, RHS18, RHS8, RIE1, RIN4, RKD1, RKL1, RL1, RLK902, RLP27, RMA1, RMA2, RNR2A, ROC1, ROC4, ROP1, ROP2, ROPGEF5, ROPGEF6, ROT3, RPA1A, RPL21C, RPL24A,
rps15ab, RPS2, RPS5A, RPT2, RPT2b, RR12, RR14, RS40, RSH2, RTFL15, RTFL4, RTV1, RUL1, RUS6, RWA4, RWP1, RXF26, S6K2, SAC3C, SAC52, SAC8, SAM-2, SAM1, SAMDC, SAPX,
SAUR22, SAUR23, SAUR27, SAUR28, SCAR4, SCL21, SCL30, scpl25, scpl28, scpl35, SCPL45, scpl47, SCRL18, SCRL27, SCRL5, SDG4, SDH6, SDR2, SEC15B, SEC61 BETA, SEP2, SERAT1;1, SERAT2;1, SERPIN1, SESA1,
SETH5, SFGH, SGB1, SGR2, SGR9, SHM4, SHN1, SIP1A, SK2, SK20, SK42, SKdZeta, SKIP3, SKP1, sks11, sks18, sks5, SLAH1, SLT1, SmD3, SMP1, SNL4, SNL6, SNOR108, SNRK2.10,
SNRK2.7, SNX2b, SOFL2, SOS3, SOT12, SOT16, SP1L5, SPL11, SPL15, SPP1, SPPA, SPS1F, SPX1, SQP1, SRC2, SRD2, SRF8, SRO5, SSL1, SSL3, ST4B, STI, STIPL1, STN8, STP1,
STP12, STS, STY8, SUB, SUR1, SUS5, SUT4, SVB, SVL1, SVL2, SWEET1, SWEET10, SWEET11, SWEET14, SWEET4, SWI3B, SYP122, SYP132, SYP61, SYP73, SYTC, TADA, TAS2, TBL1, TBL20,
TBL30, TBL31, TBL33, TBL38, TBL5, TBL7, TDP1, TET16, TET17, TET9, TH7, THO5, TI1, TIF3H1, TIFY8, TIL1, TIM, TLP-3, TLP1, TLP11, TLP18.3, TMK1, TMM, TOC75-IV, Toc90,
TOM40, TON1A, TOPP1, TOPP7, TPD1, TPR12, TPR5, TPS14, TPS4, TPX2, TRFL10, TRM3, TRM31, TRM6, TRN1, TRN2, TRP1, TRY, TSB1, TSBtype2, TSD2, TT2, TT4, TTG2, TTN7,
TUA3, TUB3, TUB6, TXND9, UBC12, UBC17, UBC7, UBC8, UBP14, UBP15, UBP19, UBP21, UBP5, UBP9, UBQ3, UBQ9, UGD3, UGE1, UGE2, UGE3, UGT73B1, UGT78D1, UGT84A2, UGT84B1, UGT84B2,
UGT85A5, ULT1, UMAMIT27, UMAMIT33, UMAMIT36, UMAMIT45, UMAMIT8, UND, URH1, USP, UTR5, UVR3, UXS3, UXS5, UXS6, VAB2, VAMP714, VAMP721, VAMP725, VAMP726, VAP27-2, VAR3, VEP1, VGDH2, VIP4,
VLN4, VPS37-1, VPS45, VPS60.1, VSP2, VSR2, WAK4, WDR5b, WEB1, WIH1, WLIM2a, WNK10, WNK2, WOX8, WRI1, WRI4, WRKY13, WRKY15, WRKY24, WRKY31, WRKY39, WRKY40, WRKY41, WRKY43, WRKY45,
WRKY46, WRKY56, WRKY62, WRKY74, XBAT34, XBAT35, XCT, XRN4, XT1, XTH2, XXT4, XXT5, YCF37, YLS2, YLS5, YSL2, YSL3, YSL7, YUC11, ZAP1, ZAT6, ZCF37, ZDS, ZF2, ZF3,
ZFP7, ZFP8, ZIP11

Regulon: MYB80 binding targets
Family: MYB
Product: myb domain protein 103
GEO sample: GSM1925412
